GO term: negative regulation of epidermal growth factor receptor signaling pathway
Species: Homo sapiens
Database: Gene Ontology annotations
Description: Any process that stops, prevents, or reduces the frequency, rate or extent of epidermal growth factor receptor signaling pathway activity.
Identifier: GO:0042059
Synonyms: down regulation of epidermal growth factor receptor signaling pathway; down-regulation of epidermal growth factor receptor signaling pathway; downregulation of epidermal growth factor receptor signaling pathway; negative regulation of EGF receptor signaling pathway; negative regulation of EGF receptor signalling pathway; negative regulation of EGFR signaling pathway
Parent terms: is a regulation of epidermal growth factor receptor signaling pathway; is a negative regulation of ERBB signaling pathway
Regulates: negatively regulates epidermal growth factor receptor signaling pathway
Child terms with annotated genes: epidermal growth factor catabolic process (2); negative regulation of epidermal growth factor-activated receptor activity (10)
Aspect: biological process
Evidence codes: IBA biological aspect of ancestor; IDA direct assay; IEA electronic annotation; IMP mutant phenotype; ISS sequence or structural similarity; TAS traceable author statement

Genes annotated directly (19):
- EGFR (epidermal growth factor receptor): involved in, TAS; IEA
- MVP (major vault protein): involved in, IDA PMID:16441665
- RNF115 (ring finger protein 115): involved in, IMP PMID:23418353; IBA
- PTPN2 (protein tyrosine phosphatase non-receptor type 2): involved in, IMP PMID:15592458
- PTPN3 (protein tyrosine phosphatase non-receptor type 3): involved in, TAS
- ERRFI1 (ERBB receptor feedback inhibitor 1): involved in, IEA
- TSG101 (tumor susceptibility 101): involved in, IMP PMID:16554368
- MIR133A1 (microRNA 133a-1): involved in, IDA (part of positive regulation of cardiocyte differentiation; occurs in mesenchymal stem cell) PMID:23069713
- SH3GL2 (SH3 domain containing GRB2 like 2, endophilin A1): involved in, IDA (occurs in brain microvascular endothelial cell) PMID:24854121
- RNF126 (ring finger protein 126): involved in, IMP PMID:23418353
- ZFYVE28 (zinc finger FYVE-type containing 28): involved in, IMP PMID:19460345; IBA
- DUSP3 (dual specificity phosphatase 3): involved in, ISS (occurs in embryonic fibroblast; part of cellular response to epidermal growth factor stimulus) PMID:28759036
- ITGA1 (integrin subunit alpha 1): involved in, ISS; IEA
- PTPRJ (protein tyrosine phosphatase receptor type J): involved in, IMP PMID:19836242
- NUP62 (nucleoporin 62): involved in, IEA
- NPPA (natriuretic peptide A): involved in, IDA PMID:20353436
- DAB2IP (DAB2 interacting protein): involved in, ISS PMID:11812785
- CBL (Cbl proto-oncogene): involved in, IMP PMID:25178484; TAS; IBA; IEA
- CBLC (Cbl proto-oncogene C): involved in, IDA PMID:10362357; IBA

Genes annotated directly: involved in, IBA (5):
- CBLB (Cbl proto-oncogene B)
- SPRY1 (sprouty RTK signaling antagonist 1)
- SPRY2 (sprouty RTK signaling antagonist 2)
- SPRY3 (sprouty RTK signaling antagonist 3)
- SPRY4 (sprouty RTK signaling antagonist 4)

Further genes annotated to more specific terms (9):
GPRC5A, SNX5, RAB7A, CHMP6, SOCS5, ZGPAT, SNX6, VPS25, SOCS4
